Organism: Homo sapiens
Source: Gene Ontology annotations
Aspect: biological process
Evidence codes: IEA electronic annotation; IMP mutant phenotype; ISS sequence or structural similarity

Genes annotated directly (6):
- GHRL (ghrelin and obestatin prepropeptide): involved in, IEA
- ZPR1 (ZPR1 zinc finger): involved in, ISS; IEA
- WFS1 (wolframin ER transmembrane glycoprotein): involved in, ISS; IEA
- PPM1F (protein phosphatase, Mg2+/Mn2+ dependent 1F): involved in, IMP PMID:20016286
- IGF1: involved in, IEA
- GHSR: involved in, IEA

Further genes annotated to more specific terms (207):
RNF157, MFSD2A, MEGF8, SOX15, BRAT1, SLC9A1, ANAPC2, NRG1, CSNK2A1, PLCB1, PAK1, BCL11A, PRSS2, MEF2C, EXTL3, AGRN, CD38, DDX3X, IGF2, PUM2, SMO, PIM1, SUPV3L1, EDN1, HEMK2,
SMURF1, MIR590, CACNG7, EIF4G2, EXOSC9, CCNB1, ADAM10, MAPT, S100A9, LINC01134, AGR2, UCN, MIR208A, IGFBP1, MTPN, NRP1, MLST8, JUP, MAPKAP1, WT1, ARMC10, MIR199A1, SYT1, SFRP1, EFNA5,
L1CAM, EGFR, ADAM17, GOLGA4, CPNE6, ADCY10, YAP1, MIR19B1, ISLR, CRK, SMAD7, MIR548C, SYT3, GHRHR, CPNE8, GDI1, RFTN1, CPNE9, RIMS1, MACF1, EXOSC2, MTOR, TGFB2, DERL2, ACACB,
AKT1, ZNF639, MIR204, MIR17HG, PLAA, CD36, NTN1, LGI1, EXOSC4, SYT4, RASAL1, PPIB, RPS6KA3, GLI1, DISC1, H3-3A, GHR, NEDD4L, SHTN1, ARMC12, SPHK1, INSR, FGFR2, SYT17, ADNP,
SH3PXD2B, POU4F2, HPN, CDK1, CDH2, TWF2, RIMS2, SYT2, TRIM32, GH1, VEGFA, MMP14, ZP3, EZR, MAP2K5, MAP3K13, H3-5, RBPJ, RPTOR, TBX2, INS, EIF4G1, TRPV2, CXCL12, CDKN2AIP,
INO80, CSNK2A3, ZFYVE27, BCL2, ZFPM2, DSCAM, CFL1, MIR19A, SEMA4D, VIM, TRPC5, TEAD1, ERBB4, PSMD10, ACTN3, SEMA7A, MIR222, AKAP6, MAPK1, MIR509-1, MAP1B, HBEGF, LEP, PROX1, BASP1,
SLC25A33, CIB1, BMPR2, IL2, S100A8, CXCL16, BDNF, CEP43, KLHL22, LIMK1, UNC13A, AVPR1A, CDC42, KRT17, CYBA, PLS1, TBX20, ISLR2, TGFBR1, CDKL5, SLC23A2, ERBB2, PABIR1, CAPN3, PPARD,
SDCBP, AVP, NACA, PRR5, SLC44A4, ITSN2, BMP10, SFN, GHRH, PRKN, MUL1, SFRP2, HDGFL2, PAFAH1B1, TGFBR3, IL9, RPS6KA1, TAF9B, CPNE5, FGF2, DLL1, BMPR1A, HYAL1, RICTOR, NCBP1,
DDX49, SEMA5A, DNPH1, RUFY3, NOTCH1, ACSL4, VIL1

GO term: positive regulation of growth
Any process that activates or increases the rate or extent of growth, the increase in size or mass of all or part of an organism.
Identifier: GO:0045927
Synonyms: up regulation of growth; up-regulation of growth; upregulation of growth
Parent terms: is a regulation of growth; is a positive regulation of biological process
Regulates: positively regulates growth
Child terms with annotated genes: positive regulation of cell growth (155); positive regulation of growth rate (3); positive regulation of developmental growth (126)
